# protein dephosphorylation

Organism: Homo sapiens
Source: Harmonizome dataset GO Biological Process Annotations 2025
Set type: biological process
Association: gene-biological process associations from curated gene annotations
Measurement: association by literature curation

The process of removing one or more phosphoric residues from a protein. (Gene Ontology, GO_0006470)

Genes (91):
PTPRS, DUSP11, PPM1A, PPP3CA, MTM1, PTPN21, DUSP6, PTPN18, PPM1F, PTPN1, DUSP12, PPM1E, PTPRB, DUSP3, PPP1CB, DUSP5, PTPN22, PTPN11, DUSP29, PTPRH, PPP2R2A, PPM1M, MTMR3, DAPP1, PTPN13,
CTDSP1, DUSP2, DUSP7, CTDP1, PLPP6, PTPRT, PPEF2, PDXP, DUSP21, TIMM50, STK11, PPP6C, TNS2, PPP1CA, PPP3CB, PTPN3, SBF1, PPP5C, CTTNBP2NL, BTRC, PTPN7, PTPN6, PTPRF, PTPN5, PPP2CA,
PTPRR, PTPRU, PTPRM, SSH1, DUSP13B, FBXW11, SSH2, PTPN9, PPP2R3A, PPP2CB, ZNF367, PPP1R12A, PPM1B, MTMR7, PTPRN2, PTPRJ, DUSP18, CTDNEP1, PTPN12, PTPN4, CTDSP2, PHPT1, PPEF1, DUSP9, PPP3CC,
PTPN14, PPP1CC, PTPRZ1, PTEN, PTPRE, PTPRC, PPM1D, NHLRC1, TPTE, PTPRK, DUSP28, PTPN2, PPM1G, PPP2R3B, MTMR6, SDHAF2

Link: http://amigo.geneontology.org/amigo/term/GO:0006470
